# HOXA6 (homeobox A6)

Organism: Homo sapiens
Source: ChEA3 tissue library, osteoblast
Content: genes co-expressed with the factor in samples of this tissue

Co-expressed genes (300):
CCN5, HOXA5, SFRP4, HOXA3, TBX15, RP11-274J7.3, ADAMTS16, HOXC5, ABCA7, CFI, CCL28, TAS1R3, OSBPL3, TRPS1, ENOSF1, NRXN2, SREBF1, RASA2, ZBTB38, ATP5PBP1, DPYSL2, KDM4C, RYKP1, ABCA13, SLC2A3,
FBXL2, CTD-2342N23.2, LBP, RP11-697H9.5, RP11-834C11.12, RPL7P49, KCNK15, CHMP1B2P, ESR1, EVC2, GFRA1, CDHR5, AC005189.6, SLC27A1, PPP1R3B, CYCSP2, ICAM2, PPL, HOXC9, LRP2BP, RP11-108A14.2, AC005042.2, CCDC68, AP004289.2, SLC16A4,
POLM, SRMP2, PIAS2, GAPDHP39, RP11-54P19.1, EDDM3CP, HOXC4, POU5F1P5, TIAM2, ATF7IP2, TBCAP2, ALPK1, INSR, ANKRD36B, RP11-225N10.3, AL137164.1, ZNF292, NEK10, RAB8B, SKAP2, RP11-491H9.4, SPEF2, ITGB8, AC016549.1, BNIP3L,
MRPL37P1, HK2, RP3-520B18.1, RPL36AP41, IPMK, ZBTB8OSP1, RP1-168P16.3, RPEP1, RP11-447H19.2, TCTN2, KLHL3, ABCA6, VIT, MRPL49P2, HOXA2, PSMD10P1, SEMA3C, RP11-420A21.1, ALKBH5, PDK1, STK4, COX6CP14, CTB-56J15.1, MLH3, SPATA31G1,
RPS20P20, PPP1R3E, RP11-680G24.4, TENT5A, ACSS3, SRGAP1, RP11-296O14.2, UHRF2P1, SLC26A1, RP11-82O19.2, PDE4B, CABIN1, GARNL3, FAM204CP, RTL1, CARS2, MAGI2, AC006461.2, AC003989.4, SNX2P2, ZNF839P1, RELL1, HOXC6, RP11-295B17.6, RP11-397P13.6,
RP1-261D10.1, FST, ERCC5, SMIM12P1, RP11-174F8.1, RP11-403I13.9, AL354822.1, MTSS1, RPL36AP48, CEP192, RP11-496I2.5, LIFR, RP11-420K10.1, RP11-665C16.1, PSD3, RP11-20L24.1, CATSPERT, BMP2K, RP11-157K17.5, TNFRSF19, RP11-506H20.2, GPR18, OR7E13P, ZC3HAV1L, LINGO3,
RP11-631M6.3, LA16C-60H5.7, CSPG4P10, DBP, CTD-2375G15.1, ZC3H6, KRT18P57, DNM1P47, FGGY, RP11-1029M24.4, BMS1P22, KRT8P44, RP11-5N19.3, RETREG2, MTRNR2L8, BNIP3P42, RP11-702C7.1, TPRG1, RPL17P40, BLID, PRH2, ANKRD30B, HNRNPRP1, FABP5P5, HOXC10,
PDE1A, YBX1P3, F8, RP11-16E23.4, SMIM5, HOXA4, ALK, DYNC2H1, AIMP1P1, ACSM5, SETP6, SLC2A5, EFHC1, EML2, PRR13P1, RP11-98J23.1, KRT18P61, MCCD1, RPL12P20, GS1-115G20.2, POFUT4, DUXAP9, RPL3P6, INPP5B, EGLN1,
OR7E2P, HOXA9, RP11-571F15.2, MORN1, SZT2, RP11-270F18.2, OMG, RP11-351O1.4, FBXW7, PTPRS, WDR86, NXNL2, MFHAS1, RPL23AP32, POU5F1P4, USP3, GPR22, LRBA, RPS20P15, AC019070.1, RP11-420B22.2, IRF2BP2, RAB5CP1, STON2, CCNJP2,
LRRC37A2, RP11-329J18.4, HPS3, HLA-DPB2, ADAM20, LRIG2, MTND4LP9, SYN3, TNRC6B, ARHGEF3, CLDN20, RP11-154D3.1, MTND2P2, MTND5P26, ENO1P3, SLC6A6, KATNBL1P2, ANKRD28, RP11-44D5.1, INTS6, AC003989.3, RHOBTB3, PCNX4, KRT18P31, TRAJ5,
PCDHGB8P, AC074375.1, RP13-461N9.2, RP3-453I5.2, RP11-801G16.2, ESR2, PCNAP1, CTB-20D2.1, GPR137C, RP11-666A8.11, PPP1R3G, RPL26P9, COX6CP15, ZNF587P1, CEP350, RPL17P17, H2AC20, MTRNR2L6, BTBD9, IL7, RPL23AP30, OR52D1, FMO3, ABCA9, HPS4,
DNAJC19P8, RP11-454F8.2, MARK2P8, H4C2, IGHV2-5, H2AC15, RP11-71C5.2, UNC5C, RP11-1G11.2, ERVFRD-1, NDUFA9P1, RP4-728D4.3, IGKV1-5, AP000925.2, DST, AC007327.6, KCNJ13, KCNJ15, PDXK, TAS2R9, MTRNR2L1, TBC1D2, NANOGP5, TAS2R8, FTH1P26
